GO term: isocitrate lyase activity
Species: Saccharomyces cerevisiae S288C
Database: Gene Ontology annotations
Description: Catalysis of the reaction: isocitrate = glyoxylate + succinate.
Identifier: GO:0004451
Parent terms: is a oxo-acid-lyase activity
Aspect: molecular function
Evidence codes: EXP inferred from experiment; IBA biological aspect of ancestor; IEA electronic annotation; IMP mutant phenotype; RCA reviewed computational analysis

Genes annotated directly (2):
- ICL1 (isocitrate lyase 1): enables, IMP PMID:1551398; EXP PMID:23159490; EXP PMID:3059712; EXP PMID:4259654; 4 more
- ICL2 (methylisocitrate lyase ICL2): enables, IEA
